Organism: Homo sapiens
Source: singleCellBase
Tissue: Blood

Markers, PMID 32747558 (5):
S100A9, CCL3, MS4A6A, LYZ, CST3

Markers, PMID 33248817 (8):
TREM1, ITGAX, EGR2, STAT2, NLRP1, FCGR3B, TNFSF10, CREB5

Markers, PMID 32810439 (3):
KLF4, CD14, ITGAM

Markers, PMID 32810439 (1):
- FCGR3A (Fc gamma receptor IIIa)

Markers, PMID 32810439 (2):
CD14, FCGR3A

Markers, PMID 28854175 (3):
ITGAM, CD14, CD33

Markers, PMID 28854175 (1):
FCGR3A

Markers, PMID 29361178 (4):
- CD14 (CD14 molecule)
- CD68 (CD68 molecule)
- FCGR3B (Fc gamma receptor IIIb)
- S100A12 .

Markers, PMID 29706549 (2):
- CD14 (CD14 molecule)
- CD34 (CD34 molecule)

Markers, PMID 29747686 (1):
- CD14 (CD14 molecule)

Markers, PMID 29921301 (2):
CD14, LYZ

Markers, PMID 29921301 (2):
- CD14 (CD14 molecule)
- LYZ (lysozyme)

Markers, PMID 29921301 (2):
- FCGR3A (Fc gamma receptor IIIa)
- MS4A7 (membrane spanning 4-domains A7)

Markers, PMID 30016977 (2):
- CD14 (CD14 molecule)
- LYZ (lysozyme)

Markers, PMID 30016977 (2):
FCGR3A, MS4A7

Markers, PMID 30068984 (25):
CCL5, CD14, CSTA, CTSS, DUSP1, EGR1, FCN1, FOS, GAPDH, IER2, LYZ, MCL1, MNDA, MS4A6A, MYL12A, NAMPT, NEAT1, RP11-1143G9.4, S100A12, S100A6, S100A8, S100A9, TSPO, TYMP, VCAN

Markers, PMID 31917836 (2):
- CD14 (CD14 molecule)
- ITGAM (integrin subunit alpha M)

Markers, PMID 30564855 (10):
CCR2 CD14 CD163 CD68 CD86 CSF1R CX3CR1 FCGR3B ITGAM SELL

Markers, PMID 30692607 (1):
- CD14 (CD14 molecule)

Markers, PMID 30810468 (2):
- CD14 (CD14 molecule)
- FCN1 (ficolin 1)

Markers, PMID 30949159 (2):
- CD14 (CD14 molecule)
- CD68 (CD68 molecule)

Markers, PMID 31022373 (2):
- CD14 (CD14 molecule)
- LYZ (lysozyme)

Markers, PMID 31022373 (1):
XK

Markers, PMID 31316748 (1):
FCGR3A

Markers, PMID 31118283 (3):
- LYZ (lysozyme)
- FCGR3A (Fc gamma receptor IIIa)
- S100A9 (S100 calcium binding protein A9)

Markers, PMID 31118283 (3):
S100A9, LYZ, FCGR3A

Markers, PMID 31235963 (1):
FCGR3A

Markers, PMID 31235963 (1):
- FCGR3A (Fc gamma receptor IIIa)

Markers, PMID 31316748 (1):
- CD14 (CD14 molecule)

Markers, PMID 31316748 (1):
- LYZ (lysozyme)

Markers, PMID 31332193 (4):
FCGR3A, CD14, FCGR3B, LYZ

Markers, PMID 33248817 (9):
- CCR1 (C-C motif chemokine receptor 1)
- CCR3 (C-C motif chemokine receptor 3)
- FUT4 (fucosyltransferase 4)
- IRF1 (interferon regulatory factor 1)
- JUNB (JunB proto-oncogene, AP-1 transcription factor subunit)
- PIAS
- TLR2 (toll like receptor 2)
- TRIM22 (tripartite motif containing 22)
- TRIM38 (tripartite motif containing 38)

Markers, PMID 31917836 (2):
- CD14 (CD14 molecule)
- FCGR3B (Fc gamma receptor IIIb)

Markers, PMID 31405383 (1):
- CD14 (CD14 molecule)

Markers, PMID 31405383 (1):
- FCGR3B (Fc gamma receptor IIIb)

Markers, PMID 31719197 (2):
- CD14 (CD14 molecule)
- FCGR3A (Fc gamma receptor IIIa)

Markers, PMID 31739806 (1):
S100A12

Markers, PMID 33248817 (3):
LYZ S100A9 CD14

Markers, PMID 31827280 (1):
- CD14 (CD14 molecule)

Markers, PMID 29921301 (2):
CD34, LYZ

Markers, PMID 32554932 (10):
KLF6, LINC00513, MT-CO2, RP11-138A9.1, MT-ATP6, SPOCK2, TRAC, MT-ND1, MT-CO3, TSPYL2

Markers, PMID 32554932 (10):
HLA-DQB1 HLA-DMA CD74 HLA-DPB1 HLA-DPA1 PTGDS HLA-DRB1 HLA-DQA1 AREG HLA-DRA

Markers, PMID 31792411 (1):
- CD14 (CD14 molecule)

Markers, PMID 31966074 (21):
AIF1, CCL3, CD14, CST3, CSTA, CTSS, FCER1G, FCN1, GRN, LST1, LYZ, MNDA, PSAP, S100A12, S100A4, S100A6, S100A8, S100A9, SERPINA1, TYROBP, VCAN

Markers, PMID 31974170 (2):
CD33, ITGAM

Markers, PMID 32023469 (2):
CD14, LYZ

Markers, PMID 32023469 (2):
- CD14 (CD14 molecule)
- LYZ (lysozyme)

Markers, PMID 32042039 (1):
- CD14 (CD14 molecule)

Markers, PMID 32070398 (4):
- ITGAM (integrin subunit alpha M)
- CD14 (CD14 molecule)
- ITGAX (integrin subunit alpha X)
- HLA-DR

Markers, PMID 32070398 (4):
- ITGAM (integrin subunit alpha M)
- HLA-DR
- ITGAX (integrin subunit alpha X)
- CD14 (CD14 molecule)

Markers, PMID 32094169 (2):
S100A4, CD68

Markers, PMID 32103029 (2):
CD14 LYZ

Markers, PMID 32103029 (1):
XK

Markers, PMID 31917836 (1):
- FCGR3B (Fc gamma receptor IIIb)

Markers, PMID 32402279 (2):
FCGR3B, CD14

Markers, PMID 32402279 (2):
- CD14 (CD14 molecule)
- FCGR3B (Fc gamma receptor IIIb)

Markers, PMID 32415257 (1):
- CST3 (cystatin C)

Markers, PMID 32415749 (3):
- S100A9 (S100 calcium binding protein A9)
- CD14 (CD14 molecule)
- CD4 (CD4 molecule)

Markers, PMID 32415749 (1):
CD4

Markers, PMID 32554932 (10):
TSPO, LYZ, S100A9, RETN, CSTA, CTSD, S100A6, LGALS1, S100A12, S100A8

Markers, PMID 32554932 (10):
AIF1, CST3, CTSS, FCN1, G0S2, MAP3K8, SNHG15, THBS1, TIMP1, TYROBP

Markers, PMID 32554932 (10):
MPT, RETN, LGALS1, S100P, GLUL, BCL2A1, S100A8, CTSD, S100A12, CXCL8

Markers, PMID 32554932 (10):
HIF1A, G0S2, PPBP, VCAN, MAP3K8, CLEC7A, GNG11, THBS1, SOD2, SLC25A37

Markers, PMID 32554932 (10):
CD68, COTL1, IFITM2, IFITM3, IRF7, LILRA1, LST1, PSAP, RHOC, VSIR

Markers, PMID 32614485 (4):
- CD14 (CD14 molecule)
- VCAN (versican)
- LYZ (lysozyme)
- FCN1 (ficolin 1)

Markers, PMID 32614485 (1):
XK

Markers, PMID 32650816 (2):
- LYZ (lysozyme)
- CD14 (CD14 molecule)

Markers, PMID 32650816 (1):
- XK (X-linked Kx blood group antigen, Kell and VPS13A binding protein)

Markers, PMID 32707001 (7):
LYZ, LINC00937, CSTA, S100A8, S100A9, VCAN, CD14

Markers, PMID 32707001 (1):
XK

Markers, PMID 32723919 (1):
- XK (X-linked Kx blood group antigen, Kell and VPS13A binding protein)

Markers, PMID 32723919 (1):
XK

Markers, PMID 32747558 (6):
- CCL3 (C-C motif chemokine ligand 3)
- CST3 (cystatin C)
- FCN1 (ficolin 1)
- LYZ (lysozyme)
- S100A8 (S100 calcium binding protein A8)
- S100A9 (S100 calcium binding protein A9)

Markers, PMID 32747814 (5):
- FCER1G (Fc epsilon receptor Ig)
- CST3 (cystatin C)
- LYZ (lysozyme)
- CD14 (CD14 molecule)
- S100A8 (S100 calcium binding protein A8)

Markers, PMID 32747814 (5):
- CST3 (cystatin C)
- FCER1G (Fc epsilon receptor Ig)
- FCGR3A (Fc gamma receptor IIIa)
- LYZ (lysozyme)
- S100A8 (S100 calcium binding protein A8)

Markers, PMID 32764665 (2):
CD14 PTPRC

Markers, PMID 32764665 (2):
- FCGR3A (Fc gamma receptor IIIa)
- PTPRC (protein tyrosine phosphatase receptor type C)

Markers, PMID 32783915 (2):
- CD14 (CD14 molecule)
- ITGAX (integrin subunit alpha X)

Markers, PMID 32788748 (2):
CD14, LYZ

Markers, PMID 32788748 (2):
LYZ, FCGR3A

Markers, PMID 32810438 (2):
- CD14 (CD14 molecule)
- FCGR3A (Fc gamma receptor IIIa)

Markers, PMID 32810438 (3):
CD83 HLA-DRA HLA-DRB1

Markers, PMID 32810438 (3):
- S100A12 (S100 calcium binding protein A12)
- S100A8 (S100 calcium binding protein A8)
- S100A9 (S100 calcium binding protein A9)

Markers, PMID 32810438 (3):
CXCR3 CD38 FAS

Markers, PMID 32822091 (2):
- CD14 (CD14 molecule)
- CD33 (CD33 molecule)

Markers, PMID 32822091 (2):
CD33, FCGR3A

Markers, PMID 32841218 (3):
- CD14 (CD14 molecule)
- LYZ (lysozyme)
- MS4A7 (membrane spanning 4-domains A7)

Markers, PMID 32978242 (1):
- CD14 (CD14 molecule)

Markers, PMID 33155517 (8):
CD14, FCGR3A, FCN1, HMOX1, MS4A7, S100A12, S100A8, S100A9

Markers, PMID 33226961 (4):
- FCGR3A (Fc gamma receptor IIIa)
- S100A9 (S100 calcium binding protein A9)
- FCGR3B (Fc gamma receptor IIIb)
- CD14 (CD14 molecule)

Markers, PMID 33270695 (2):
CD14, LYZ

Markers, PMID 33270695 (1):
- XK (X-linked Kx blood group antigen, Kell and VPS13A binding protein)

Markers, PMID 33409501 (1):
CD14

Cell type: Monocytes, Blood
Subtypes: Monocyte precursors; Classical monocytes; Non-classical monocytes; Intermediate monocytes; FCGR3A+ monocytes; CD16 CD14 monocytes; CD14 monocytes; CD14+ Monocytes; FCGR3A+ Monocytes; CD16 monocytes; FCGR3A monocytes; Immature monocytes; CD16+ Monocytes; Mature monocytes; Monocyte progenitors; Monocy
Papers: Multidimensional study of the heterogeneity of leukemia cells in t(8;21) acute myelogenous leukemia identifies the subtype with poor outcome | A Shift Towards an Immature Myeloid Profile in Peripheral Blood of Critically Ill COVID-19 Patients | Elevated Calprotectin and Abnormal Myeloid Cell Subsets Discriminate Severe from Mild COVID-19 | Multiplexed quantification of proteins and transcripts in single cells | dropClust:efficient clustering of ultra-large scRNA-seq data
